17456722-TableS1
Homo sapiens, Harmonizome dataset GeneSigDB Published Gene Signatures

Study: PMID:17456722
Link: http://genesigdb.org/genesigdb/signaturedetail.jsp?signatureId=17456722-TableS1
Set type: PubMedID
Association: gene-PubMedID associations by PubMedID of publication reporting gene signature
Measurement: association by data aggregation

Genes (40):
ASF1B, ASPM, BUB3, CBX5, CCNB2, CDC42EP3, CDK1, CENPA, CKS1B, COL6A3, DLGAP5, ERCC6L, EXO1, FANCI, H2AZ1, HMGB2, ISLR, KIF2C, KLF7, LSM6, MAD2L1, MCM10, MED13L, MKI67, NCAPH,
NUSAP1, OGT, PCLAF, PLK4, POLA2, PPIH, RAD51, RFC4, RHOC, RNASEH2A, RUNX1, TBC1D9B, TOP2A, TRIP13, UBE2G1
